Gene list: Diffuse systemic sclerosis
Species: Homo sapiens
Database: Enrichr library Rare Diseases AutoRIF ARCHS4 Predictions
Set type: genes associated with a disease
Resource: https://amp.pharm.mssm.edu/geneshot/

Genes (200):
ABCC1, ABCD1, ACSL1, ADORA2A, AMPD3, ANAPC2, ANXA11, AP5B1, ARAP1, ARHGAP31, ARHGEF11, ARHGEF2, BCL3, C1QC, C3AR1, CAPZB, CCR1, CCR5, CD274, CD4, CD40, CD68, CEBPB, CH507-9B2.1, CHMP4B,
CHPF2, CLCN7, CMTR1, CSF1R, CSK, CTDSP1, CTSB, CTSH, CTSZ, CYBA, CYTH1, DHX58, DNM2, DRAM1, EFHD2, EHBP1L1, EHD1, EHD4, ELF4, ELL, EMILIN2, EML3, ENG, FBRS, FCGRT,
FMNL1, FMNL3, FOSL2, FURIN, GAA, GAK, GBP2, GMIP, GNAI2, GPR84, GRAMD1A, GRINA, GRK2, GRN, HCK, HCLS1, HELZ2, HLA-A, HLA-E, ICAM1, IER3, IFI30, IFNGR2, IL10RA, IL1RN,
IL4R, IRF5, ISY1-RAB43, KLF13, LAMP1, LAP3, LAPTM5, LGALS9, LILRB1, LILRB2, LILRB3, LILRB4, LITAF, LRP10, LYN, MAN2B1, MAP2K3, MAPKAPK2, METRNL, MGAT1, MMP19, MOB3C, MSC, MSN, MVP,
MYH9, MYO1G, MYO9B, NCF2, NFKB1, NFKB2, NFKBIE, NINJ1, NOD2, NUCB1, OGFR, OSCAR, PARP10, PARP12, PFKFB3, PIK3AP1, PIK3R5, PILRA, PIM3, PLAUR, PLEKHM2, PLEKHO1, PLEKHO2, PLXND1, PML,
PNPLA6, PPP1R18, PPP1R9B, PPP6R1, PRKCD, PSAP, PTPN1, RAB35, RAB5C, RAPGEF1, RELB, RHOG, RIN3, RIPK1, RNF19B, SBNO2, SDF4, SEPTIN9, SH3BP1, SIGLEC1, SIGLEC9, SIRPA, SLAMF7, SLC15A3, SLC2A6,
SLC43A2, SOCS1, SOCS3, SPHK1, SPI1, SPSB1, SQOR, SRC, STAB1, STAT5A, STAT6, STK40, STX11, SUN2, SZRD1, TAP1, TBC1D2B, TCIRG1, TEP1, TFE3, TGFB1, TGOLN2, THEMIS2, TICAM1, TLN1,
TLR2, TMBIM1, TMEM127, TMEM259, TNFAIP2, TNFRSF14, TNFRSF1A, TNFRSF1B, TNIP1, TOM1, TRAF1, TRIM25, TRIP10, TYK2, TYMP, UNC93B1, UPF1, USF2, VASP, WDR1, WDR81, ZC3H12A, ZDHHC5, ZNFX1, ZYX
